Organism: Homo sapiens
Source: Harmonizome dataset GeneRIF Biological Term Annotations
Set type: biological term
Association: gene-biological term associations from literature-supported statements describing functions of genes
Measurement: association by literature curation

Genes (227):
MMP11, SMAD7, CBX1, RET, PELP1, HMGA1, MTAP, FOXO1, RB1, WWOX, LAMB2, FGFR2, STMN1, ITGA2, B4GALT5, HMOX1, MAGEC2, RARB, MTOR, STAT3, SIAH1, SFN, CASP14, MYCN, SFRP5,
PTTG1, CCND2, EGFR, TP53, CRKL, BIRC5, ASCL1, CALM1, KDR, SHC1, PIM1, VEZT, LAMA4, CITED1, HOXB7, ST8SIA1, PRMT5, RALA, PDGFD, FOXM1, PINX1, S100A4, CXCR4, PSMA7, IFNG,
FOXO3, ZFX, KRAS, PTP4A3, CDH1, IL17RB, AKT1, CXCL8, IGF2R, HOXB9, BRD7, FGF2, SFRP1, ACTN4, KDM2A, KIF5B, COP1, E2F1, FPR2, IL17B, FEZF1, SULF1, CASZ1, KDM1A, BRMS1,
RUVBL2, HACE1, BMPR2, CDKN1A, TRIO, MCTS1, MDM2, PRKCI, CCN2, MIR138-1, SYT13, MIR374A, FHIT, NEFH, SLC2A1, VIP, ALK, BCL2L11, BNIP3L, IGFBP7, CBX5, DUSP6, IGF2BP3, MATK, DLK1,
DKK1, MIR152, PPP1CA, ITGA6, ERGIC2, PTPN1, MIR363, ID2, MAP3K14, RUNX2, EPAS1, MET, TFAP2A, KLF9, MKI67, MIR134, ICAM1, CDK6, BCL2, RALB, CCN1, HAS2, IFITM1, FOS, OLFM4,
LIN28A, NOTCH1, SRC, CCNE1, MIR335, NEK7, MUC1, BRCA2, E2F2, MGMT, TTF1, PHF8, SON, REST, AGK, OPTN, HAX1, TGFB1, PTK6, UVRAG, YWHAB, BIRC7, WWP2, NFKB2, SOX2,
POU5F1, SAPCD2, LDHA, NME2, STIM1, MMP1, HSPA5, TERT, CEBPB, CAV1, SPINT2, MIR548B, ERBB2, MYC, ZNF521, AURKA, PHLDA2, STK31, EZR, CDKN2A, PFN1, HIF1A, RELA, ID1, PPP1CC,
BSG, NRP1, CSF3R, CDK4, EPCAM, PTGS2, ACTR3B, VEGFA, STK26, MIR17, PIN1, BRAF, DLC1, PA2G4, MIR145, IGFBP5, TFDP3, FLI1, SACK1B, KLF6, MEF2D, VHL, ST6GALNAC2, ELP5, MED23,
PROM1, TPD52, TRIM35, EPHA2, AXL, MIR31, EZH2, KPNA2, NOS2, ELP6, FHL2, TRAF2, CDKN1B, DKK2, PLK1, AMIGO2, GLI3, EWSR1, GSK3B, HDAC3, IGFBP1, CPE, BMP7, CREBBP, TP63,
IL33, GSN

Gene set: tumorigenicity
